Organism: Homo sapiens
Source: miEAA, GO Annotations indirect mature

microRNAs (126):
- hsa-miR-1199-5p
- hsa-miR-1247-3p
- hsa-miR-125b-5p
- hsa-miR-1265
- hsa-miR-1275
- hsa-miR-128-3p
- hsa-miR-1286
- hsa-miR-1304-3p
- hsa-miR-143-5p
- hsa-miR-1827
- hsa-miR-18a-3p
- hsa-miR-193b-3p
- hsa-miR-1976
- hsa-miR-211-3p
- hsa-miR-214-3p
- hsa-miR-216a-3p
- hsa-miR-26b-5p
- hsa-miR-27a-3p
- hsa-miR-27b-3p
- hsa-miR-3117-5p
- hsa-miR-3120-3p
- hsa-miR-3125
- hsa-miR-3127-5p
- hsa-miR-3136-5p
- hsa-miR-3148
- hsa-miR-3153
- hsa-miR-3200-5p
- hsa-miR-329-3p
- hsa-miR-335-5p
- hsa-miR-362-3p
- hsa-miR-3665
- hsa-miR-3681-3p
- hsa-miR-3688-3p
- hsa-miR-369-3p
- hsa-miR-374c-5p
- hsa-miR-376c-3p
- hsa-miR-382-3p
- hsa-miR-3916
- hsa-miR-3941
- hsa-miR-3944-5p
- hsa-miR-425-5p
- hsa-miR-4270
- hsa-miR-4279
- hsa-miR-4303
- hsa-miR-4439
- hsa-miR-4441
- hsa-miR-4446-3p
- hsa-miR-4447
- hsa-miR-4464
- hsa-miR-4472
- hsa-miR-4492
- hsa-miR-4498
- hsa-miR-4525
- hsa-miR-4649-3p
- hsa-miR-4665-5p
- hsa-miR-4666a-5p
- hsa-miR-4668-5p
- hsa-miR-4722-3p
- hsa-miR-4722-5p
- hsa-miR-4723-5p
- hsa-miR-4748
- hsa-miR-4764-5p
- hsa-miR-4768-3p
- hsa-miR-4795-5p
- hsa-miR-498-5p
- hsa-miR-5001-3p
- hsa-miR-5001-5p
- hsa-miR-5009-5p
- hsa-miR-5010-5p
- hsa-miR-5087
- hsa-miR-513a-5p
- hsa-miR-544b
- hsa-miR-545-3p
- hsa-miR-548aj-5p
- hsa-miR-548f-5p
- hsa-miR-548g-5p
- hsa-miR-548p
- hsa-miR-548x-5p
- hsa-miR-5571-5p
- hsa-miR-5580-5p
- hsa-miR-5698
- hsa-miR-577
- hsa-miR-603
- hsa-miR-6090
- hsa-miR-6124
- hsa-miR-6132
- hsa-miR-625-5p
- hsa-miR-653-3p
- hsa-miR-655-3p
- hsa-miR-657
- hsa-miR-671-5p
- hsa-miR-6727-3p
- hsa-miR-6733-5p
- hsa-miR-6739-5p
- hsa-miR-6747-3p
- hsa-miR-6751-3p
- hsa-miR-6754-5p
- hsa-miR-6756-5p
- hsa-miR-6766-5p
- hsa-miR-6778-3p
- hsa-miR-6787-3p
- hsa-miR-6791-3p
- hsa-miR-6808-5p
- hsa-miR-6814-5p
- hsa-miR-6823-5p
- hsa-miR-6829-3p
- hsa-miR-6836-3p
- hsa-miR-6836-5p
- hsa-miR-6859-5p
- hsa-miR-6866-5p
- hsa-miR-6870-5p
- hsa-miR-6871-5p
- hsa-miR-6890-3p
- hsa-miR-6893-5p
- hsa-miR-7111-5p
- hsa-miR-762
- hsa-miR-8058
- hsa-miR-8068
- hsa-miR-8485
- hsa-miR-873-5p
- hsa-miR-877-5p
- hsa-miR-92a-2-5p
- hsa-miR-92a-3p
- hsa-miR-937-5p
- hsa-miR-940
- hsa-miR-943

microRNA set: electron transport chain (GO:0022900)
